Organism: Danio rerio
Source: Alliance of Genome Resources curated wild-type expression
Aspect: zebrafish anatomy

Genes expressed here (34):
- abcb4 (ATP binding cassette subfamily B member 4): (Larval:Day 5, immunohistochemistry) PMID:29091294
- adipoqb (adiponectin, C1Q and collagen domain containing, b): (Hatching:Pec-fin, RNA in situ) PMID:18489000
- bhmt (betaine--homocysteine S-methyltransferase): (Larval:Day 5, RNA in situ) PMID:29246861; (Pharyngula:Prim-15, RNA in situ) PMID:21952238; 1 more
- btla (B and T lymphocyte associated): (Adult, immunohistochemistry) PMID:31562209
- ccndbp1 (cyclin D1 binding protein 1): (Juvenile:Days 30-44, immunohistochemistry) PMID:26107180; (Adult, immunohistochemistry) PMID:26107180
- cd8a (CD8 subunit alpha): (Adult, immunohistochemistry) PMID:31562209
- cp (ceruloplasmin): (Larval:Protruding-mouth, RNA in situ) PMID:22292055; (Larval:Protruding-mouth, RNA in situ) PMID:17507405; 15 more
- cxadr (CXADR cell adhesion molecule): (Larval:Day 4, immunohistochemistry) PMID:18062954; (Adult, immunohistochemistry) PMID:18062954
- fabp10a (fatty acid binding protein 10a, liver basic): (Larval:Protruding-mouth, RNA in situ) PMID:27474396; (Larval:Protruding-mouth, RNA in situ) PMID:19374549; 13 more
- fabp1a (fatty acid binding protein 1a, liver): (Larval:Day 5, RNA in situ) PMID:25000307; (Larval:Protruding-mouth, RNA in situ) PMID:35688336; 5 more
- foxa3 (forkhead box A3): (Hatching:Pec-fin, RNA in situ) PMID:32518161
- gata5 (GATA binding protein 5): (Larval:Day 4, RNA in situ) PMID:9007252
- gata6 (GATA binding protein 6): (Hatching:Pec-fin, RNA in situ) PMID:32518161
- gc (GC vitamin D binding protein): (Larval:Day 5, RNA in situ) PMID:32518161
- gys2 (glycogen synthase 2): (Larval:Day 5, RNA in situ) PMID:32518161
- hhex (hematopoietically expressed homeobox): (Pharyngula:Prim-25, RNA in situ) PMID:18687323; (Pharyngula:Prim-15, RNA in situ) PMID:18776143; 5 more
- hnf4a: (Larval:Protruding-mouth, immunohistochemistry) PMID:21920465; (Hatching:Long-pec, immunohistochemistry) PMID:21920465; 1 more
- pglyrp2 (peptidoglycan recognition protein 2): (Adult, RNA in situ) PMID:17892854; (Adult, immunohistochemistry) PMID:17892854
- pglyrp5 (peptidoglycan recognition protein 5): (Adult, immunohistochemistry) PMID:17892854; (Adult, RNA in situ) PMID:17892854
- pglyrp6 (peptidoglycan recognition protein 6): (Adult, immunohistochemistry) PMID:17892854
- ppp1r12a (protein phosphatase 1, regulatory subunit 12A): (Pharyngula:Prim-15, RNA in situ) PMID:18776143
- prox1a (prospero homeobox 1a): (Larval:Protruding-mouth, RNA in situ) PMID:26181105; (Hatching:Long-pec, RNA in situ) PMID:18776143; 1 more
- rnasel1 (ribonuclease like 1): (Adult, RNA in situ) PMID:18852033
- rpl23a (ribosomal protein L23a): (Adult, RNA in situ) PMID:23697888
- rpl36a (ribosomal protein L36A): (Adult, RNA in situ) PMID:23697888
- rpl6 (ribosomal protein L6): (Adult, RNA in situ) PMID:23697888
- sec13 (SEC13 homolog, nuclear pore and COPII coat complex component): (Larval:Day 5, immunohistochemistry) PMID:22609279
- sec31a (SEC31 homolog A, COPII coat complex component): (Larval:Day 5, immunohistochemistry) PMID:22609279
- selenop2 (selenoprotein P2): (Larval:Protruding-mouth, RNA in situ) PMID:26022495; (Hatching:Long-pec, RNA in situ) PMID:23484855; 2 more
- stra6l (STRA6-like): (Larval:Day 5, RNA in situ) PMID:29176573
- tnfrsf14 (TNF receptor superfamily member 14): (Adult, immunohistochemistry) PMID:31562209
- tnfsf14a (TNF superfamily member 14a): (Adult, immunohistochemistry) PMID:31562209
- uox (urate oxidase): (Larval:Day 5, RNA in situ) PMID:32518161
- wnt2bb (wingless-type MMTV integration site family, member 2Bb): (Larval:Day 4, RNA in situ) PMID:20483998

Structure: hepatocyte
The main structural component of the liver. They are specialized epithelial cells that are organized into interconnected plates called lobules.
Identifier: ZFA:0009111
Synonyms: hepatocytes
Parent terms: is a anatomical entity; is a epithelial cell; part of liver
